Organism: Xenopus laevis
Source: Xenbase phenotype annotations

Genes whose perturbation gives this phenotype (4):
- dyrk1a.L (dual specificity tyrosine-(Y)-phosphorylation regulated kinase 1A L homeolog): morpholino injection PMID:31263215
- ssbp2.L (single-stranded DNA binding protein 2 L homeolog): morpholino injection PMID:37794075
- ssbp2.S (single-stranded DNA binding protein 2 S homeolog): morpholino injection PMID:37794075
- dyrk1a.S (dual specificity tyrosine-(Y)-phosphorylation regulated kinase 1A S homeolog): morpholino injection PMID:31263215

Phenotype: abnormal distal tubule morphology
Any unspecified morphological anomaly of the distal tubule, such as, for example, abnormal shape or colour.
Identifier: XPO:0102119
Synonyms: abnormal morphology of distal tubule
